# SP1 (Sp1 transcription factor) (part 7 of 9)

Organism: Homo sapiens
Source: UniBind robust binding sites
Method: ChIP-seq peaks with a well-placed motif match, within 1000 bases of a transcription start site; from most of the collection's experiments

Genes with a site, most supported first, continued:
ENSG00000287182, SLC30A9, SHISA3, GUF1, ZAR1, GSX2, PDGFRA, PDCL2, HOPX, IGFBP7, IGFBP7-AS1, AC111197.1, ADGRL3, EPHA5, EPHA5-AS1, COX18, RASSF6, AREG, PRDM8-AS1, HERC6, BMPR1B, ENSG00000249599, DDIT4L, DDIT4L-AS1, CXXC4-AS1,
TET2, AIMP1, LEF1, LEF1-AS1, ETNPPL, NEUROG2-AS1, AC106864.1, PRSS12, ENSG00000291201, GTF2IP12, ENSG00000291203, NDNF, AC097462.3, PABPC4L, MGARP, MGST2, TBC1D9, ENSG00000273472, INPP4B, HHIP, ANAPC10, ABCE1, ENSG00000285713, ZNF827, AC097372.1,
DCHS2, RXFP1, PPID, NPY5R, KLHL2, CPE, TLL1, DDX60L, CBR4, ENSG00000251445, GALNTL6, GLRA3, MTNR1A, ENSG00000272297, AC108865.1, RNA5SP175, ENSG00000250385, MIR4456, IRX2, ENSG00000186493, MARCHF11, RXFP3, WDR70, EGFLAM, ENSG00000251131,
ANXA2R, MRPS30, MRPS30-DT, EMB, PARP8, ENSG00000248884, CDK7, CCDC125, ENSG00000215006, CARTPT, LOC340090, OTP, SCAMP1, SCAMP1-AS1, THBS4-AS1, ZCCHC9, CKMT2-AS1, ENSG00000245526, ST8SIA4, ENSG00000289912, NUDT12, EFNA5, EPB41L4A, SRP19, LVRN,
PRR16, LINC02240, ENSG00000249421, ENSG00000288758, C5orf15, TGFBI, AC008667.3, AC008667.4, ENSG00000250692, DND1, ZMAT2, LARS1, CLINT1, C1QTNF2, DOCK2, KCNIP1, TLX3, MIR3912, HRH2, ARL10, PFN3, DOK3, ENSG00000246596, ENSG00000290968, AC106795.3,
COL23A1, ADAMTS2, FLT4, FOXO1B, RACK1, SNORD95, AC008443.3, AL357054.4, MIR4645, FAM217A, TEX56P, PPP1R3G, NRN1, MIR5689HG, RBM24, ENSG00000287559, ENSG00000288812, ALDH5A1, H1-2, H4C3, BTN2A3P, H2AC11, H2BC12, POM121L2, H4C11,
H2AC17, ZSCAN16, ZKSCAN8, ENSG00000176933, ZKSCAN3, ENSG00000286819, Z98745.2, SCAND3, SCAND3-AS1, ENSG00000204709, ZFP57, HLA-J, ENSG00000237669, RNF39, HLA-L, ENSG00000288805, LINC02569, PSORS1C1, MICB-DT, VWA7, SLC44A4, TNXB, AL662884.1, LINC03219, ENSG00000289559,
VPS52, RPS18, LINC00336, ENSG00000233183, LINC01016, SCUBE3, TULP1, KCTD20, PXT1, SRSF3, CMTR1, GLO1, LRFN2, UNC5CL, MIR4641, GUCA1A, TRERF1, ATP6V0CP3, RPL7L1, DRC5, SPATS1, RCAN2, COL21A1, PRIM2, LINC00680,
LOC101927293, ENSG00000283352, RIMS1, DPPA5, MEI4, SH3BGRL2, ELOVL4, LOC124901351, RIPPLY2, AL139232.1, CNR1, FUT9, FUT9-DT, CCNC, LIN28B-AS1, POPDC1, POPDC1-AS1, NR2E1, GPR6, SLC35F1, GJA1, CLVS2, AL591428.1, NKAIN2, RNF217-AS1,
CCN2, MOXD1, EYA4, TARID, VTA1, NMBR, RNA5SP221, FUCA2, ENSG00000236591, RAET1L, SYNE1, FNDC1, FNDC1-AS1, SLC22A3, AL109933.5, ENSG00000286805, LINC00602, ENSG00000223485, AL049612.1, AL603783.1, LOC442497, CYP2W1, GRIFIN, LOC107986760, ENSG00000188365,
AC093620.1, AC092171.4, ENSG00000235944, ENSG00000291099, ZNF853, ENSG00000233108, NXPH1, THSD7A, SCIN, LOC107986768, CRPPA, SNX13, ENSG00000279048, DNAH11, ENSG00000290106, HOXA3, HOXA6, ENSG00000272801, ENSG00000273433, HOXA7, HOXA9, HOXA11, HOXA11-AS, ENSG00000273961, ENSG00000278334,
EVX1-AS, CPVL, ENSG00000225264, DPY19L2P3, GARS1, ADCYAP1R1, ELMO1, TRGV7, ENSG00000226212, TRG-AS1, AMPH, VPS41, HECW1, POLR2J4, ENSG00000273432, ENSG00000290872, AEBP1, NUDCD3, ENSG00000275875, ENSG00000273720, ZNF713, ENSG00000249773, ENSG00000227397, ENSG00000227910, ENSG00000287588,
AC073210.3, ENSG00000177418, CT66, ELN, LAT2, GTF2IRD2, DTX2, UPK3B, LINC03009, DTX2P1-UPK3BP1-PMS2P11, MAGI2, ADAM22, ZNF804B, TFPI2, ENSG00000234695, SGCE, PEG10, DLX6, CASTOR3P, PCOLCE, LNCPRESS1, IFT22, ENSG00000290830, DNAJC2, LHFPL3,
WNT16, ENSG00000292309, SSMEM1, LOC101928782, SLC35B4, NUP205, ZC3HAV1, CLEC2L, DENND2A, ENSG00000285904, TMEM139, RNY3, RARRES2, AC010973.2, WDR86-AS1, MNX1-AS2, VIPR2, GS1-24F4.2, XKR5, MIR124-1HG, PRSS51, C8orf74, AF131216.5, ENSG00000284746, ENSG00000284724,
NPM2, FGF17, ENSG00000248235, NKX3-1, NEFM, AC107373.2, NEFL, AC107373.3, ENSG00000253100, LEPROTL1, ENSG00000289334, POFUT3, SNORD13, UNC5D, ENSG00000285880, HTRA4, SFRP1, AC009630.4, SNAI2, ENSG00000288761, ALKAL1, XKR4, AC068389.1, AC022182.1, BHLHE22,
PREX2, C8orf34, C8orf34-AS1, PRDM14, PKIA, LOC124901966, NECAB1, ENSG00000261437, TSPYL5, ERICH5, NCALD, ENSG00000253633, FZD6, LOC105369147, AARD, SAMD12, COL14A1, SNTB1, ENSG00000272502, ZHX2, ENSG00000272384, AC068228.3, CASC11, ADCY8, KCNK9,
ENSG00000254197, LINC01300, ENSG00000289263, MROH5, AP006547.1, ENSG00000291308, LY6S, AC105219.2, WDR97, MIR939, FOXH1, AC084125.4, LRRC24, ENSG00000290885, DOCK8, LINC01231, AL354707.1, DMAC1, PTPRD-AS1, PTPRD, PTPRD-DT, MPDZ, ZDHHC21, KLHL9, DMRTA1,
LINGO2, AL162388.2, NFX1, LOC105376020, ANKRD18B, RN7SKP114, DCTN3, STOML2, AL133410.2, CNTNAP3B, LOC124906869, ADGRF5P1, ENSG00000232815, TJP2, MAMDC2, GDA, PSAT1, FRMD3-AS1, NTRK2, DIRAS2, ENSG00000289123, ENSG00000225511, ENSG00000290644, BARX1, AL133477.2,
AL589843.1, ZNF510, CCDC180, XPA, PLPPR1, PPP3R2, ENSG00000226825, EPB41L4B, PTPN3, ZNF483, SHOC1, BRINP1, TRAF1, AL359636.2, CRB2, LHX2-AS1, GAPVD1, LOC102723566, MIR219A2HG, ENSG00000226355, ENSG00000234789, PRDM12, BARHL1, MIR548AW, SOHLH1,
LOC107987142, CCDC187, CCDC183-AS1, ENSG00000279073, STPG3-AS1, ENSG00000290588, AL672277.1, CRLF2, ANOS1, PTCHD1, TSPAN7, MAOB, RBM3, AC115618.1, AC231533.1, KCND1, DGKK, NUDT10, ENSG00000288739, USP51, KLF8, ZXDB, GCNA, CITED1, FTX,
ENSG00000277922, MAGT1, ATP7A, ENSG00000248503, DACH2, FAM133A, NAP1L3, DIAPH2, BTK, RPL36A, RPL36A-HNRNPH2, ARMCX2, ARMCX5, ARMCX5-GPRASP2, GPRASP1, TCEAL4, RADX, PSMD10, ATG4A, COL4A6, AMMECR1, PLS3-AS1, KLHL13, NKAP, ENSG00000282933,
ZBTB33, MCTS1, APLN, LOC105373334, ENOX2, HS6ST2, RTL8B, INTS6L, INTS6L-AS1, ARHGEF6, PNMA5, PNMA6E, RPL18AP16, PNCK, PLXNB3, PDZD4, AVPR2, GAB3, ZFY, ENSG00000289826, MTCO3P12, MTATP8P1, MTATP6P1, LINC02593, TTLL10-AS1,
SCNN1D, MIR6726, MIR6808, ENSG00000225905, TMEM278, AL139246.4, HES5, AL139246.5, AL592464.2, LOC124903825, ENSG00000279839, C1orf174, AJAP1, TNFRSF25, ENSG00000270330, ENSG00000227634, AL590989.1, NPPB, RNU5E-4P, MIR6729, MIR4632, PDPN, AGMAT, ENSG00000237938, ARHGEF19,
RNU1-1, AL137802.2, ENSG00000285853, RNU1-6P, LINC01783, ENSG00000268869, IGSF21, PAX7, MICOS10-DT, ENSG00000270136, LINC01757, EPHA8, ENSG00000289835, MYOM3, IL22RA1, ENSG00000232298, MIR4425, EXTL1, SFN, SYTL1, SNHG3, AL360012.1, RNU11, OPRD1, COL16A1,
MTMR9LP, TSSK3, FAM229A, AL031602.2, AL513327.1, GJB4, GJA4, GRIK3, ENSG00000230955, SF3A3, SLFNL1, CLDN19, KLF17, RNF220, MMACHC, CCDC163, KNCN, CYP4X1, ENSG00000237180, AGBL4, AL049637.2, SHISAL2A, ECHDC2, ACOT11, PCSK9,
DAB1, C1orf87, TM2D1, L1TD1, KANK4, GNG12-AS1, ENSG00000235079, ZRANB2, ZRANB2-DT, PTGFR, DNAI3, ENSG00000286758, LOC105378842, ENSG00000289582, GBP5, BARHL2, AC092805.1, GPR88, AC104506.1, S1PR1, ENSG00000225938, AC099567.1, PRMT6, NTNG1, ENSG00000289612,
VAV3, ELAPOR1, CFAP276, MYBPHL, AL355310.3, GSTM5, ALX3, CIMAP3, TAFA3, LINC01356, ENSG00000224167, OLFML3, NGF, TBX15, NBPF8, RNVU1-19, AC253572.2, RNVU1-18, RNVU1-2A, RNVU1-28, LOC124904634, ENSG00000225603, FMO5, LINC00624, BCL9,
ENSG00000232265, AC242842.1, ENSG00000284964, MIR4257, C1orf56, LYSMD1, ENSG00000163156, PSMD4, AL589765.4, LOC100131107, FLG-AS1, S100A3, INTS3, LOC343052, RPS27, IL6R-AS1, ENSG00000287064, DPM3, ENSG00000288835, IQGAP3, COPA, NCSTN, NHLH1, LOC124904441, ARHGAP30,
PCP4L1, LMX1A, LOC112268276, FIRRM, METTL18, PRRX1, FMO4, ANKRD45, ENSG00000285777, ASTN1, CLEC20A, ENSG00000289432, AXDND1, NPHS2, RNU5F-2P, LINC02818, TOR1AIP1, AL353708.3, KIAA1614-AS1, AL358393.1, CACNA1E, RNASEL, LINC01686, ENSG00000224040, NMNAT2,
COLGALT2, ENSG00000285847, ENSG00000286378, PTGS2, ENSG00000273129, AL713866.1, AL138927.1, NR5A2, ELF3, ENSG00000234678, PTPRVP, LGR6, MYOG, REN, PLEKHA6, ENSG00000226330, RNA5SP74, RBBP5, IKBKE, AL356275.1, G0S2, ENSG00000250536, BPNT1, HHIPL2, NVL,
STUM, LOC124904530, RNA5SP77, PRSS38, MIR5008, ENSG00000288862, ENSG00000290037, LOC124904553, LINC01132, AL732292.2, MAP1LC3C, LOC100420879, ENSG00000235021, AC104335.1, ENSG00000226191, ENSG00000289367, ENSG00000229703, LARP4B-DT, ADARB2, ENSG00000234556, ENSG00000289994, ENSG00000203414, PRPF18, C1QL3, AL353576.1,
COMMD3, COMMD3-BMI1, SPAG6, PTF1A, GPR158, GPR158-AS1, ANKRD26, LRRC37A6P, ANKRD30A, ENSG00000290458, LOC441666, ZNF37BP, ENSG00000285712, FXYD4, AC245041.2, VSTM4, C10orf53, PARG, BICC1, ARID5B, ZNF365, ENSG00000285837, LOC283045, ENSG00000270754, NEUROG3,
LOC101929021, MACROH2A2, UNC5B-AS1, ENSG00000225652, NUTM2B-AS1, NUTM2E, LOC642361, DPY19L2P5, PLAC9, LINC00857, DYDC2, DYDC1, GRID1, RPL7AP8, CH25H, IFIT3, IFIT1, SLC16A12, PPP1R3C, ENSG00000285846, RBP4, TCTN3, CRTAC1, AL513542.1, ENSG00000232230,
SEC31B, ENSG00000288844, TLX1, TLX1NB, CALHM1, SH3PXD2A-AS1, SORCS3, SORCS1, LOC105378482, ZDHHC6, VTI1A, ENO4, LINC02674, ENSG00000213438, AL445237.1, AL513190.1, MMP21, ADAM12, FOXI2, ENSG00000279725, AL390236.1, LINC02870, NKX6-2, ENSG00000232903, LINC01168,
UTF1, ADAM8, IFITM5, ENSG00000255533, IFITM1, ENSG00000251661, AC061979.1, ENSG00000285985, TNNT3, AC132217.1, TH, MIR4686, KCNQ1OT1, KCNQ1-AS1, AC109309.1, CCKBR, LOC101927825, CAVIN3, MRPL17, RBMXL2, EIF3F, ENSG00000254554, IRAG1, CALCB, CALCP,
INSC, LINC02751, AC124301.1, MYOD1, SAAL1, ENSG00000255254, PTPN5, ENSG00000279266, AC090707.2, ENSG00000254819, CCDC34, ENSG00000273908, ENSG00000276530, ENSG00000277119, NAT10, PRR5L, LOC100507384, LINC02716, FREY1, AC068385.1, F2, C1QTNF4, LINC02739, AP003559.1, PLAAT5,
FERMT3, GPHA2, ENSG00000277599, TALAM1, ENSG00000279093, MIR4690, AP001107.6, MRPL11, CCS, CCDC87, MIR6860, GRK2, AP003419.3, TBC1D10C, RPS6KB2, MIR6753, ENSG00000250508, MRGPRF-AS1, ENSG00000255606, AP007216.1, LINC02753, ENSG00000284625, NUMA1-AS1, INPPL1, ENSG00000256633,
KCNE3, CHRDL2, SNORD15A, EMSY-DT, CLNS1A, LOC124902723, TENM4, FAM181B, HIKESHI, RAB38, NOX4, FAT3, C11orf97, PIWIL4-AS1, ENSG00000256779, PGR, ENSG00000282728, BIRC2, ENSG00000288833, ALKBH8, POU2AF3, IL18, TEX12, BCO2, ENSG00000289230,
REXO2, APOA5, TAGLN, BACE1, DSCAML1, TREH, RN7SL688P, SORL1, SORL1-AS1, ENSG00000254935, VSIG2, LOC403312, PUS3, LOC101929538, ELOBP2, ADAMTS8, NTM, OPCML, LINC02731, ENSG00000254481, GLB1L3, ENSG00000289399, AP001999.3, LINC02706, LINC02714,
IQSEC3, SLC6A12, WNT5B, AC125807.2, CCND2-AS1, KCNA6, AC006063.4, KCNA5, MIR141, ENSG00000290484, FAM66C, ENSG00000284687, LINC00937, ENSG00000284673, ENSG00000255734, MAGOHB, AC008115.1, EMP1, PLBD1, PLBD1-AS1, PDE3A, ENSG00000256615, SOX5, LINC02406, LRRK2,
LINC01779, ENSG00000257674, DRC2, RPL32P27, FKBP11, DDN, AC131157.1, AQP5, FAM186A, TMPRSS12, AC025259.1, KRT7-AS, AC121757.1, HOXC13-AS, HOTAIR, HOXC8, HOXC5, MIR615, LINC03234, LOC100240735, LINC02381, GTSF1, NEUROD4, TMT1B, ENSG00000274569,
AC024884.2, INHBE, MARS1, ENSG00000287908, TSFM, TAFA2, DPY19L2, IRAK3, PTPRB, TMTC3, CEP290, DUSP6, ENSG00000257512, CRADD, METAP2, SNRPF, SNRPF-DT, AC007656.2, PAH, ENSG00000257129, WSCD2, CMKLR1, DAO, USP30, FAM222A-AS1,
TRPV4, MIR4497, TCHP, ENSG00000258011, ENSG00000279925, VHRT, BRAP, ACAD10, LHX5, ENSG00000257883, SRRM4, RPLP0, PXN-AS1, SIRT4, PLA2G1B, TRIAP1, GATC, SRSF9, COQ5, HNF1A-AS1, LRRC43, CCDC62, AC027290.1, MIR6880, LOC105370047,
ENSG00000280354, ENSG00000279087, AC068787.4, TMEM132C, RIMBP2, AC131009.2, AC138466.3, AC148477.2, AC079031.1, TPTE2, ENSG00000215572, TPTE2-AS1, MIR4499, ENSG00000279135, ENSG00000225585, ENSG00000235438, ENSG00000289217, LOC105370295, PABPC3, ENSG00000289006, SHISA2, GSX1, PDX1, LINC00543, ENSG00000261485,
POM121L13P, ENSG00000277227, ENSG00000237637, SOHLH2, CCDC169, CCDC169-SOHLH2, SERTM1, FREM2, AL162713.2, ENSG00000186047, TMEM272, ENSG00000285444, ENSG00000288765, AL445288.1, LINC00395, ENSG00000285764, ENSG00000290963, UCHL3, ENSG00000261553, ENSG00000226683, ENSG00000288552, GPC6, SOX21, ZIC2, LINC00554,
NALCN, LINC00567, PRECSIT, ARHGEF7-AS2, F10, KARS1P2, LAMP1, ENSG00000233695, LINC00454, BX072579.2, LOC100422528, SSBP3P5, TEP1, ENSG00000259060, ENSG00000259144, ENSG00000259130, OXA1L, OXA1L-DT, SLC7A7, CEBPE, CMTM5, DHRS2, CPNE6, REC8, LTB4R2,
ADCY4, NOVA1, LINC01551, ENSG00000287142, ENSG00000289903, ENSG00000286099, LRFN5, AL049870.3, AL121809.2, ABHD12B, SAMD4A, TOMM20L, ENSG00000258658, CCDC175, SIX4, CDC50B, MIR625, AL359232.1, ENSG00000287913, GALNT16, AL359317.1, AL157996.2, SLC8A3, COX16, ENSG00000239544,
AC005225.2, MIR4505, ENSG00000177776, ESRRB, ENSG00000289347, NGB, TMED8, SAMD15, ISM2, FLRT2-AS1, AL162171.1, ENSG00000230997, AL135818.3, TRIP11, SLC24A4, ENSG00000258595, ENSG00000279593, SERPINA5, GSC, ENSG00000285205, SCARNA13, TCL1A, TUNAR, BDKRB2, ENSG00000258691,
BCL11B, HHIPL1, AL163974.1, MEG3, LINC02323, AMN, LBHD2, ENSG00000270705, AL161669.3, RAP2CP1, CKB, RNU7-160P, AL049840.5, ENSG00000289840, LINC02691, C14orf180, VESTAR, GPR132, AL928654.2, IGHA2, IGHD1-7, IGHV4-34, IGHV4-59, IGHV4-80, CHEK2P2,
HERC2P2, ENSG00000276141, ENSG00000290399, MKRN3, MAGEL2, ENSG00000214265, SNURF, ATP10A, AC104002.3, ENSG00000260174, LINC02249, ARHGAP11B-DT, ARHGAP11B, LINC03034, GOLGA8A, ACTC1, ZNF770, ENSG00000259280, AC078909.1, LINC01852, TSLIG3B, CATSPER2, ENSG00000224677, MFAP1, AC090527.3,
SLC12A1, MYEF2, CTXN2, COPS2, ENSG00000259467, GLDN, LEO1, BCL2L10, PIGB, PIGBOS1, TEX9, LINC01413, ENSG00000259353, ENSG00000259738, GCNT3, C2CD4A, AC087612.1, CIAO2A, AC013553.3, ENSG00000259346, SMAD3-AS1, AC022188.1, INSYN1, LMAN1L, ENSG00000260892,
LINGO1-AS1, CSPG4P13, ENSG00000290666, AC104758.2, ACSBG1, CFAP161, ADAMTS7P1, ENSG00000290944, ENSG00000278603, ENSG00000260836, SNHG21, AC105339.6, AC024270.5, ADAMTSL3, UBE2Q2P7, AC136698.1, ENSG00000290688, ENSG00000254779, LOC105370947, LOC727751, MIR9-3HG, AC133637.2, RHCG, ANPEP, RN7SL736P,
VPS33B, VPS33B-DT, AC068831.6, ENSG00000284946, ST8SIA2, ENSG00000288991, ENSG00000258754, ENSG00000258785, NR2F2-AS1, ENSG00000259275, LINC02351, HBA1, ENSG00000290010, PDIA2, ENSG00000279441, Z97653.1, ENSG00000279136, AC009041.3, C1QTNF8, ENSG00000260403, ENSG00000259910, AC120498.6, TPSD1, AC120498.2, TPSP1,
CCDC154, AL031600.3, AL031705.1, SNORA10, AC009065.5, PRSS41, FLYWCH1-AS1, AC004233.1, CLDN9, RNU1-125P, AC108134.2, AJ003147.1, DNASE1, SMIM22, C16orf89, ALG1, RBFOX1, ENSG00000260338, TMEM114, ENSG00000262420, ENSG00000290391, NOMO3, GPR139, UQCRC2, AC092119.2,
HS3ST2, LOC107984851, CHP2, APOBR, SULT1A2, SULT1A1, ENSG00000288656, ENSG00000289755, ENSG00000289756, LAT, ENSG00000260908, LOC101928215, QPRT, GDPD3, AC106886.3, AC135050.3, RARRES2P6, C1QL1P1, RNA5SP413, LINC02167, RNA5SP411, RNA5SP412, RNA5SP414, ABCC12, AC025810.1,
LINC02128, CHD9NB, AC018553.1, MT3, MT1IP, CX3CL1, AC018552.3, CMTM2, TERB1, ENSG00000280163, AC027682.4, PSMB10, ENSG00000289618, DUS2, DDX28, MIR6773, EXOSC6, COG4, SF3B3, ENSG00000279569, HYDIN, ENSG00000261348, TLE7, TAT-AS1, MLKL,
LDHD, CTRB2, CTRB1, MAF, PKD1L2, LINC02135, ENSG00000268754, ENSG00000260944, ENSG00000289423, AC136285.2, AC010536.3, SLC7A5-AS1, ENSG00000260443, AC138512.1, AC138028.6, AC138028.5, PIEZO1-AS1, AC135782.2, LINC00304, ANKRD11-AS3, AC133919.1, LINC02193, AC133919.2, AC087392.5, ENSG00000262133,
TIMM22, MIR3183, AC144836.1, BHLHA9, RN7SL105P, MIR22, AC099684.3, P2RX5-TAX1BP3, P2RX1, ENSG00000263219, ALOX15, GLTPD2, C17orf107, LOC339166, LOC105371509, AIPL1, ENSG00000274114, ENSG00000290366, ALOX12P2, ALOX12, RNASEK-C17orf49, ENSG00000267047, ENSG00000267532, SLC16A11, ENSG00000272884,
AC016876.3, ENSG00000277957, GUCY2D, ALOXE3, AC135178.2, SHISA6, ARHGAP44, ARHGAP44-AS1, ENSG00000280168, AC005224.1, LOC124903931, ENSG00000279660, ENSG00000251537, AC005324.5, ZNF286A, ENSG00000255104, ENSG00000233966, ENSG00000179277, AC022596.2, ENSG00000265853, MIR6777, MIR33B, MFAP4, SLC47A1P1, SLC47A2,
ENSG00000266885, VTN, FOXN1, AC010761.4, LOC101927093, TEFM, C17orf75, ASIC2, CCL2, TMEM132E, TMEM132E-DT, CCT6B, ZNF830, RASL10B, ENSG00000275613, LHX1, AC243571.2, DDX52, MLLT6, AC006449.2, FBXO47, ARL5C, NEUROD2, PPP1R1B, TCAP,
ENSG00000278918, GJD3, KRT10-AS1, KRT23, ENSG00000278954, DHX58, AC099811.5, AC100793.2, CNTNAP1, CCR10, AARSD1, IFI35, MEOX1, PYY, AC040934.1, AC018521.4, COPZ2, MIR152, HOXB3, AC103702.1, PRAC2, ENSG00000273750, ENSG00000277542, MIR3185, AC006487.2,
AC027801.1, AC015909.3, ENSG00000249406, EPN3, ENSG00000279069, TSPOAP1, HSF5, RNVU1-34, CA4, CHCT1, ENSG00000289926, TBX4, MED13, ENSG00000289293, ENSG00000264813, CSHL1, SCN4A, AC127029.2, PRR29-AS1, ENSG00000271779, ENSG00000272400, ENSG00000289877, CACNG1, LOC124904047, ENSG00000267472,
SDK2, RNA5SP448, OTOP3, MIF4GD, MIF4GD-DT, MIR6785, MYO15B, AC087749.2, AC087289.5, GALR2, AC015802.1, LOC122455342, AC111170.1, IL40, ENSG00000289922, ENPP7, AC116025.2, RPTOR, ENSG00000289764, AC127496.5, MIR657, MIR3065, MIR338, MIR1250, PVALEF,
ENSG00000260005, AC027601.4, TMEM105, AC110285.2, MIR4740, PDE6G, MIR6786, ENSG00000262831, MAFG-AS1, AC145207.1, ENSG00000280407, ENSG00000279066, ZNF750, COLEC12, AP000894.3, ENSG00000177337, DLGAP1, AKAIN1, ENSG00000285575, PIEZO2, AP005264.3, CIDEA, ENSG00000267570, RHOT1P1, RNF125,
ENSG00000263917, ENSG00000228835, CCDC178, ASXL3, ENSG00000267642, AC011815.2, ZSCAN30, ZNF271P, AC011815.1, LINC01902, SETBP1, SETBP1-DT, SKOR2, ENSG00000287673, BOD1L2, AC100775.1, ST8SIA3, ATP8B1-AS1, CCBE1, AC010776.2, ENSG00000256704, AC090377.1, CDH20, CDH7, ENSG00000264845,
LINC02864, DIPK1C, AC015819.5, GALR1, ENSG00000279637, ENSG00000267409, ENSG00000282339, SPMAP2, RPS15P9, ENSG00000267125, CSNK1G2-AS1, MIR4321, LINGO3, AC005258.2, TMPRSS9, AC119403.1, AC005944.1, APBA3, ENSG00000289254, AC007292.3, ENSG00000267980, PLIN4, ENSG00000290068, CAPS, ENSG00000280394,
DENND1C, VAV1, RETN, ENSG00000269153, TGFBR3L, PRAM1, ACTL9, ZNF317, SNORD105B, ICAM4, ENSG00000267303, ENSG00000278643, AC018761.4, MIR5684, CACNA1A, C19orf67, MIR6795, ENSG00000279716, RASAL3, CYP4F3, AC004597.1, F2RL3, CCDC194, BST2, BISPR,
AC010618.2, NIBAN3, INSL3, ENSG00000273654, CIST1, LRRC25, AC010335.1, ENSG00000268938, YJEFN3, ZNF93, ZNF90, ZNF737, ZNF85, ENSG00000289297, LINC00664, ZNF429, ZNF257, LINC01785, LINC01224, ZNF681, ENSG00000283403, LOC100420587, AC011474.2, AC005597.1, AC008736.2,
AC008738.7, AC008738.5, HPN-AS1, ENSG00000285526, FXYD3, ENSG00000221857, FXYD1, ENSG00000279619, MAG, ATP4A, ETV2, ZNF585A, ENSG00000267422, ENSG00000291089, AC005789.1, RASGRP4, ENSG00000267375, ENSG00000268083, IFNL3, ENSG00000290031, ZNF780A, AC005614.1, ENSG00000269749, ENSG00000237118, PCAT19,
PSG4, L34079.3, ZNF227, BCL3, ENSG00000280087, CKM, AC074212.1, ENSG00000268434, PNMA8A, AC008635.1, BSPH1, PLA2G4C, AC011466.1, KCNJ14, MIR6798, ENSG00000267335, CGB1, HRC, KASH5, LOC101928295, SNORD35B, AC011495.2, MIR4749, AC018766.1, AC008655.2,
ASPDH, C19orf81, ACP4, KLK1, KLK14, CEACAM18, HAS1, ZNF350, ZNF578, AC010332.3, AC022150.1, ZNF665, RPS9, AC245052.1, ENSG00000224579, ENSG00000250507, GARIN5B, AC020922.3, SHISA7, C19orf85, LINC01864, ENSG00000242411, PEG3, MIMT1, ZIM2,
ENSG00000268723, ZNF772, ENSG00000268163, ENSG00000268266, ZNF671, ZNF587, ZNF417, ENSG00000269476, ZSCAN1, ERVK3-1, LOC105373346, LOC105373352, AC108488.1, AC108025.1, ENSG00000243491, LINC00954, LDAH, ENSG00000224361, MFSD2B, POMC, DRC1, AGBL5-AS1, EMILIN1, DNAJC5G, UCN,
GTF3C2-AS2, GTF3C2, QPCT, DHX57, MORN2, EML4-AS1, HAAO, ENSG00000288886, PREPL, CAMKMT, ENSG00000276229, ENSG00000277311, STPG4, ENSG00000234690, LHCGR, ENSG00000279956, GPR75, CFAP36, EFEMP1, AC007880.1, PPP3R1-AS1, SNRNP27, SNRPG, ENSG00000235035, LINC01143,
AC005041.4, MRPL53, RPS2P17, AC022210.2, ENSG00000287628, FOXI3, ANKRD36BP2, LOC107985911, OTOP1P1, ENSG00000291142, TEKT4, PROM2, ANKRD33BP1, ANKRD23, CNGA3, AC092675.2, LONRF2, RFX8, ENSG00000205716, AC011593.1, ENSG00000233639, ECRG4, ENSG00000227513, ST6GAL2, SLC5A7,
SH3RF3, ENSG00000259863, ENSG00000282033, MALL, FBLN7, RABL2A, RPL23AP7, ACTR3-AS1, DDX18, LINC01956, C1QL2, SCTR-AS1, AC023347.1, ENSG00000290113, GYPC, GPR17, ENSG00000291116, NOC2LP1, RAB6D, AC073869.5, ENSG00000217950, ENSG00000226886, AC092623.1, ENSG00000289974, ZEB2-AS1,
AC105402.4, ENSG00000224337, MMADHC, MMADHC-DT, NMI, GALNT13, KCNJ3, AC074099.1, TBR1, DPP4, ENSG00000230918, FIGN, AC009495.3, ENSG00000289296, ENSG00000270799, HOXD9, HOXD3, ENSG00000226363, IFT70B, NEUROD1, NUP35, FSIP2, ENSG00000226747, ENSG00000224063, ENSG00000226553,
COL5A2, STAT4, AC064834.1, DNAH7, BOLL, AC007283.1, ENSG00000232994, ENSG00000277502, ADAM23, FAM237A, CRYGD, AC016743.1, ACADL, ENSG00000233143, TNS1-AS1, GPBAR1, MIR26B, PLCD4, RNF25, STK36, CYP27A1, CRYBA2, STK16, GLB1L, AC009955.3,
PAX3, CCDC140, AC062015.1, SP110, SP100, ENSG00000230385, AC017104.1, DIS3L2, CHRNG, ENSG00000237126, INPP5D, RN7SL32P, COPS8, COPS8-DT, KLHL30, AC016999.1, ENSG00000286160, MIR149, GPC1-AS1, ENSG00000276949, ENSG00000235351, AC114730.2, GAL3ST2, RSPO4, CPXM1,
ENSG00000288577, AL133396.2, AL161938.1, OVOL2, LINC00652, LCDR, LINC00237, ENSG00000289431, BBLNP1, LINC00261, LOC124904965, ENSG00000286117, CST1, RNA5SP532, RNA5SP528, LINC00028, ENSG00000286311, SACK1C, FER1L4, VSTM2L, KIAA1755, ENSG00000285144, LOC149684, AL359555.2, BPI,
SLC32A1, EMILIN3, PTPRT, PTPRT-DT, SGK2, R3HDML-AS1, KCNK15, LINC01260, AL118522.1, KCNS1, MATN4, LOC107987282, RPL13P2, ZMYND8, ENSG00000289848, RNU6-563P, AL354813.1, AL035106.1, LINC01270, RIPOR3-AS1, DPM1, MOCS3, SALL4, CDH4, MTG2,
ENSG00000289537, MIR4758, LAMA5-AS1, AL499627.2, LOC105376995, MIR1-1HG, ENSG00000273812, ENSG00000289634, ENSG00000232121, ENSG00000125514, MIR3196, AL353658.2, AL121829.2, ENSG00000231208, ENSG00000279610, MIR6813, AL121581.2, NPBWR2, IQSEC3P3, LOC102724428, LOC102724594, LOC102724652, AP003900.1, LOC105377134, MIR99AHG,
JAM2, RWDD2B, AP000282.1, CLIC6, RUNX1-AS1, LINC01436, AP001046.1, ENSG00000288593, AP001062.1, TRPM2, AL133499.1, BX322557.2, MIR6815, ENSG00000289224, AP001476.2, FTCD-AS1, FRG1FP, GAB4, USP18, GSC2, CCDC188, ENSG00000229107, SLC7A4, ENSG00000291240, MIR130B,
ENSG00000263366, AC244250.1, IGLV2-18, FBXW4P1, RN7SL263P, ENSG00000225413, UPB1, ADORA2A-AS1, LOC124905092, ENSG00000231466, CRYBB2P1, TFIP11, TFIP11-DT, ENSG00000289489, AL031186.1, OSM, INPP5J, PLA2G3, ENSG00000285404, SLC5A4-AS1, ENSG00000234626, LARGE1-AS1, AL022313.4, IL2RB, ENSG00000235237,
GALR3, POLR2F, C22orf23, SOX10, AL022322.1, TOMM22, ENSG00000228274, APOBEC3D, PDGFB, MGAT3, MEI1, CYP2D8P, Z82214.1, SCUBE1-AS1, LINC01639, PARVG, ENSG00000235159, ENSG00000289044, MIRLET7A3, MIR4763, MIRLET7B, ENSG00000226954, LOC105377205, TTLL8, MAPK11,
CPT1B, MAPK8IP2, AC000050.1, RPL23AP82, RABL2B, LINC01986, CHL1, CNTN4, ENSG00000288831, SSUH2, CPNE9, FANCD2OS, TIMP4, WNT7A, CCDC174, ENSG00000223791, ENSG00000265028, LRRC3B, EOMES, DCLK3, TRANK1, ENTPD3, HHATL-AS1, CCDC13, TOPAZ1,
ZNF35, ENSG00000236869, SLC6A20, ENSG00000288720, LRRC2, ENSG00000188086, PRSS42P, IHO1, RAD54L2, GPR62, ENSG00000242797, WNT5A, SPATA12, FAM107A, ARL6IP5, FRMD4B, ENSG00000240265, LOC105377155, PDZRN3, ENSG00000278934, ENSG00000272710, ENSG00000290410, ROBO2, ENSG00000243915, LINC00506,
EPHA3, LOC124909397, TPTE2P7, ENSG00000242759, DUBR, CD200, LINC03051, CASR, SLC12A8, LOC124909426, SF3A2P1, PRR20G, DNAJB8-AS1, EFCC1, JMJD4P1, ENSG00000290001, H1-8, TRH, COL6A6, MRPL3, LOC105374114, AC016931.1, LINC01210, ESYT3, PRR23A,
CLSTN2, ZBTB38, LRRC78P, PLSCR2, ENSG00000242440, ENSG00000243347, TM4SF18-AS1, WDR70P1, SELENOT, ENSG00000271711, IGSF10, ENSG00000239941, MBNL1-AS1, LOC124909451, PTX3, SLC66A1LP, C3orf80, CLDN11, ENSG00000285218, PEX5L, FLYWCH1P1, MCF2L2P1, CLDN1, UTS2B, PLAAT1,
LINC02048, CPN2, LRRC15, ENSG00000282206, ENSG00000289929, MUC4, AC092933.2, NCBP2, NCBP2AS2, RPL35A, ENSG00000251535, ENSG00000242686, ENSG00000289983, RNF212, AC092535.4, NKX1-1, AC147067.2, HGFAC, ENSG00000284727, ENSG00000290888, OTOP1, RNA5SP155, ENSG00000250634, CC2D2A, CD38,
AC109349.1, ENSG00000286596, LINC02506, PGCKA1, PHOX2B-AS1, LINC00682, GABRA2, ENSG00000249330, CORIN, SPATA18, LNX1, CHIC2, ENSG00000287534, CRACD, AASDH, ENSG00000269921, ENSG00000162840, ENSG00000289942, ADAMTS3, CXCL6, ENSG00000250339, CCDC158, FGF5, HELQ, MRPS18C,
FAM13A, LOC105377329, GRID2, ENSG00000248511, UNC5C, ENSG00000271474, TBCK, ARSJ, MAD2L1, ENSG00000250938, QRFPR, TRPC3, ENSG00000251526, AC096711.2, AC018680.1, FREM3, GUSBP5, SMAD1, LRBA-AS1, PRSS48, RNF175, SFRP2, MAP9, FSTL5, AC021134.1,
MARCHF1, SPOCK3, ENSG00000229204, LINC02504, HAND2, HAND2-AS1, VEGFC, LINC01098, ENSG00000177822, AC108142.1, RNU6-1055P, F11-AS1, TRIML2, ENSG00000180015, RNA5SP174, LRRC14B, SLC9A3, AC026740.1, SLC6A19, SLC6A3, AC025183.3, IRX4-DT, ENSG00000289075, ENSG00000259603, ADAMTS16,
ADAMTS16-DT, LINC02236, ADCY2, LOC100419318, SEMA5A, SNHG18, CTNND2, LINC01194, LOC105374655, FBXL7, ENSG00000250448, RETREG1-AS1, PURPL, CDH6, ADAMTS12, SPEF2, SLC1A3, GDNF, ENSG00000248587, AC008875.3, ANXA2R-AS1, CCL28, NNT, ENSG00000248092, HCN1,
ENSG00000289056, NDUFS4, GPX8, LINC02108, LINC03122, ENSG00000268942, SHISAL2B, SREK1IP1, CWC27, SV2C, ENSG00000248127, CRHBP, BHMT, RASGRF2, ENSG00000251450, ACOT12, HAPLN1, EDIL3, EDIL3-DT, ARRDC3, POU5F2, AC108102.1, SLF1, KIAA0825, AC025766.1,
MCTP1, ARSK, SKIC3, RIOK2, AC008883.3, PGGT1B, AC008494.3, TICAM2, ENSG00000249249, CDO1, LOX, ZNF608, MEGF10, MEGF10-DT, SOWAHA, XTBD1, EPIST, AC034206.1, CXCL14, IL9, ENSG00000277524, SMIM32, PKD2L2, ENSG00000250159, NME5,
STING1, CXXC5-AS1, PFDN1, AC008438.2, VTRNA1-1, ENSG00000292256, ENSG00000287726, PPP2R2B, SH3TC2, MIR584, SH3TC2-DT, ENSG00000249669, CSF1R, CDX1, SLC6A7, ENSG00000253852, SYNPO-AS2, MYOZ3, CCDC69, GLRA1, FAXDC2, KIF4B, ZBED8, GABRB2, FOXI1,
ENSG00000253213, ENSG00000275038, ENSG00000253445, ENSG00000213386, ENSG00000289170, NSG2, MIR4281, ZNF354B, ENSG00000228259, MIR1229, AC008443.9, ENSG00000247049, IRF4, FOXF2, MIR6720, ENSG00000230438, SERPINB9, ENSG00000284823, AL136307.1, NEDD9, ENSG00000286631, NHLRC1, ENSG00000289097, AL512380.2, MRS2,
SLC17A3, H3C3, H2AC6, H2BC4, ENSG00000291336, H2BC5, ENSG00000289117, H4C5, H4C6, H3C9P, BTN2A1, MIR3143, H2AC12, ENSG00000290009, ZNF391, LOC100131289, H2BC13, H2AC13, H4C12, H3C11, H2BC17, AL358933.1, ZSCAN16-AS1, ENSG00000231162, ENSG00000287279,
HCG15, DHX16, CDSN, ENSG00000228432, AL671883.3, HCP5, ENSG00000233902, MCCD1, ENSG00000204422, ENSG00000255552, MPIG6B, ENSG00000235663, ENSG00000286974, TAP2, ENSG00000250264, AL645941.1, TCP11, DEF6, FGD2, GLP1R, KCNK17, LINC01276, LINC01512, LINC03040, RCAN2-DT,
TDRD6, TDRD6-AS1, COL19A1, KCNQ5, ENSG00000285844, KHDC1-AS1, CGAS, MTO1, ENSG00000229862, ENSG00000289286, AL591135.2, SNAP91, HTR1E, ENSG00000287683, ENSG00000290011, POPDC3, RNU6-1144P, TRAF3IP2, ENSG00000216723, HS3ST5, TSPYL4, RFX6, TBC1D32, ENSG00000216753, SLC35D3
